Gene set: PMC4378994-pone.0116668.s005.xlsx-moR103 Vs Neg1 117 Genes up-Symbol
Species: Homo sapiens
Database: Enrichr library Rummagene signatures
Study: PMC4378994
Set type: gene sets mined from supplementary tables of open-access papers
Resource: https://rummagene.com/

Labelled up (92):
CCNC CREBRF DDX18 EIF3B MAP3K20 APP GPBP1 VAMP7 KIT MCL1 SH2D5 GBA1 PRAG1 HOXA9 RDH10 CCND3 MEGF6 PTPN1 ARMCX1 MMD MAMLD1 ADH5 PDIA4 TFAP2A OPN3
BOD1 TSC22D2 VLDLR STX3 PNRC2 LZTFL1 CRK RNF150 PCSK7 WSB1 RCC2 NRBF2 SRPRA COBLL1 MAMDC2 LBH SUSD1 HBP1 GPSM2 TDG CDK19 SECISBP2 KLC1 DHCR7 DKK1
NTN4 VAMP4 GAS6 SERPINB7 STAG2 ITSN1 FRAT2 ZNHIT6 PNMA8A ASPH CMBL DYNLT3 MSRB3 DRAM1 SFRP1 G3BP2 RASD1 SOCS2 WNT2B CLCC1 TP53INP1 SESN1 IL17RB FAM217B WDR1
PRICKLE1 TNPO1 HSPA2 BOD1L2 SNCAIP CADM1 PLS3 NEK7 STOM VGLL4 GRB10 ERCC5 STMN1 NEK6 NGRN CNDP2 GABPA
